# Femoral Artery

Organism: Mus musculus
Source: miEAA, miRWalk Organs mature

microRNAs (2):
mmu-miR-100-3p, mmu-miR-100-5p
